# Asperger syndrome

Organism: Homo sapiens
Source: Alliance of Genome Resources disease annotations
Evidence codes: IAGP association of genotype and phenotype

An autism spectrum disorder that is characterized by significant difficulties in social interaction, along with restricted and repetitive patterns of behavior and interests. It differs from other autism spectrum disorders by its relative preservation of linguistic and cognitive development.

Associated genes (2):
- DISC1 (DISC1 scaffold protein): implicated, IAGP PMID:18317464
- SLC25A12 (solute carrier family 25 member 12): implicated, IAGP PMID:24679184

Identifier: DOID:0050432
Synonyms: Asperger's disease; Asperger's diseases; Asperger's disorder; Asperger's syndrome; Asperger disease; Asperger disorder
Parent terms: is a autism spectrum disorder; is a syndrome
